# mitochondrial complex V (ATP synthase) deficiency

Organism: Xenopus tropicalis
Source: Alliance of Genome Resources disease annotations
Evidence codes: IEA electronic annotation

A mitochondrial metabolism disease characterized by impaired function of one or more of the proteins making up the mitochondrial proton-transporting ATP synthase complex.

Associated genes (2):
- atp5mc2 (ATP synthase membrane subunit c locus 2): implicated via orthology, IEA based on ATPsynC (Dme)
- atp5mc3 (ATP synthase membrane subunit c locus 3): implicated via orthology, IEA based on ATPsynC (Dme)

Further genes annotated to more specific terms (6):
tmem70, atpaf2, atp5f1d, atp5f1a, atp5f1e, atp5po

Identifier: DOID:0111143
Parent terms: is a mitochondrial metabolism disease
Child terms with annotated genes: mitochondrial complex V (ATP synthase) deficiency nuclear type 1 (1); mitochondrial complex V (ATP synthase) deficiency nuclear type 2 (1); mitochondrial complex V (ATP synthase) deficiency nuclear type 3 (1); mitochondrial complex V (ATP synthase) deficiency nuclear type 4 (1); mitochondrial complex V (ATP synthase) deficiency nuclear type 5 (1); mitochondrial complex V (ATP synthase) deficiency nuclear type 7 (1)
